Organism: Mus musculus
Source: RegNetwork

Targets (9):
- Mapk10 (mitogen-activated protein kinase 10)
- Mapk11 (mitogen-activated protein kinase 11)
- Lep (leptin)
- Mapk8 (mitogen-activated protein kinase 8)
- Mapk9 (mitogen-activated protein kinase 9)
- Dio2 (deiodinase, iodothyronine, type II)
- Mapk12 (mitogen-activated protein kinase 12)
- Mapk14 (mitogen-activated protein kinase 14)
- Mapk13 (mitogen-activated protein kinase 13)

Regulator: Fosl2 (fos-like antigen 2)
